GO term: tRNA transport
Species: Homo sapiens
Database: Gene Ontology annotations
Description: The directed movement of tRNA, transfer ribonucleic acid, into, out of or within a cell, or between cells, by means of some agent such as a transporter or pore.
Identifier: GO:0051031
Parent terms: is a RNA transport
Child terms with annotated genes: tRNA export from nucleus (2); tRNA import into mitochondrion (2)
Aspect: biological process
Evidence codes: IMP mutant phenotype

Genes annotated directly (1):
- YBX1 (Y-box binding protein 1): involved in, IMP PMID:29073095

Further genes annotated to more specific terms (4):
TOMM20L, TOMM20, SSB, XPOT
